Claviceps purpurea 20.1: curated Gene Ontology annotations
Source: UniProt-GOA
Evidence codes: EXP inferred from experiment; ISS sequence or structural similarity

superoxide dismutase activity (molecular function, GO:0004784)
- SOD1 (Superoxide dismutase [Cu-Zn]): enables, ISS

tryptophan dimethylallyltransferase activity (molecular function, GO:0050364)
- dmaW (Tryptophan dimethylallyltransferase 1): enables, EXP PMID:14732265

cytoplasm (cellular component, GO:0005737)
- SOD1: located in, ISS
